GO term: cohesin complex
Species: Schizosaccharomyces pombe
Database: Gene Ontology annotations
Description: A protein complex that is required for sister chromatid cohesion in eukaryotes. The cohesin complex forms a molecular ring complex, and is composed of structural maintenance of chromosomes (SMC) and kleisin proteins. For example, in yeast, the complex is composed of the SMC proteins Smc1p and Smc3p, and the kleisin protein Scc1p. In vertebrates, the complex is composed of the SMC1 (SMC1A or SMC1B) and SMC3 heterodimer attached via their hinge domains to a kleisin (RAD21, REC8 or RAD21L) which links them, and one STAG protein (STAG1, STAG2 or STAG3).
Identifier: GO:0008278
Synonyms: SMC/kleisin ring complex
Parent terms: is a protein-containing complex; part of chromosome
Child terms with annotated genes: mitotic cohesin complex (5); meiotic cohesin complex (4)
Aspect: cellular component
Evidence codes: IBA biological aspect of ancestor; IDA direct assay; IEA electronic annotation

Genes annotated directly (6):
- rad21 (mitotic cohesin complex non-SMC subunit Rad21): part of, IEA
- psm3 (cohesin subunit Psm3): part of, IDA PMID:11069892
- psm1 (cohesin subunit Psm1): part of, IDA PMID:11069892; IEA; IBA
- rec8 (meiotic cohesin complex kleisin subunit Rec8): part of, IEA; IBA
- psc3 (mitotic cohesin complex non-SMC subunit Psc3): part of, IBA
- rec11 (meiotic cohesin complex STAG protein Rec11): part of, IBA

Further genes annotated to more specific terms (1):
- sgo2 (shugoshin Sgo2)
